proton transmembrane transporter activity (GO:0015078)
Mus musculus, miEAA, GO Annotations indirect mature

microRNAs (10):
mmu-miR-17-5p, mmu-let-7b-5p, mmu-miR-377-3p, mmu-miR-709, mmu-miR-26a-5p, mmu-miR-210-3p, mmu-miR-19b-3p, mmu-miR-133a-3p, mmu-miR-30e-5p, mmu-miR-1a-3p
